negative regulation of interleukin-1 beta production
Xenopus tropicalis, Gene Ontology annotations

Any process that stops, prevents, or reduces the frequency, rate, or extent of interleukin-1 beta production.

Identifier: GO:0032691
Synonyms: down regulation of interleukin-1 beta production; down-regulation of interleukin-1 beta production; downregulation of interleukin-1 beta production; negative regulation of IL-1 beta production
Parent terms: is a regulation of interleukin-1 beta production; is a negative regulation of interleukin-1 production
Regulates: negatively regulates interleukin-1 beta production
Aspect: biological process
Evidence codes: IEA electronic annotation; ISS sequence or structural similarity

Genes annotated directly (2):
- gltpd2 (glycolipid transfer protein domain containing 2): acts upstream of or within, IEA
- cptp (ceramide-1-phosphate transfer protein): acts upstream of or within, ISS; IEA
